g-protein coupled photoreceptor activity
Homo sapiens, Harmonizome dataset GO Molecular Function Annotations 2015

Combining with incidental electromagnetic radiation, particularly visible light, and transmitting the signal across the membrane by activating an associated G-protein; promotes the exchange of GDP for GTP on the alpha subunit of a heterotrimeric G-protein complex. (Gene Ontology, GO_0008020)

Link: http://amigo.geneontology.org/amigo/term/GO:0008020
Set type: molecular function

Genes (7):
ELOVL4, GNAT2, GNAT3, OPN3, OPN4, TUB, TULP1
